Organism: Xenopus tropicalis
Source: Gene Ontology annotations
Aspect: molecular function
Further genes annotated only to more specific terms: 965
Evidence codes: IBA biological aspect of ancestor; IEA electronic annotation

Genes annotated directly (2):
- fn3k: enables, IEA; IBA
- pstk: enables, IBA

Genes annotated directly: enables, IEA (84):
LOC108648814, pik3ca, aldh18a1, itpka, atr, cerk, LOC116412457, mvk, LOC101731784, dgkd, sphk1, cerkl, LOC100491113, pip4k2b, galk1, prkdc, uck1, dgkq, LOC101733213, ip6k2, ckb, pik3c2g, nadk2, ip6k1, pip5kl1,
itpkb, uck2, dgkb, dgke, fggy, itpkc, galk2, ckmt1b, mtor, ckm, LOC105946630, pik3cg, fn3krp, shpk, dgki, XB5896631, ipmk, smg1, pip5k1a, pi4ka, xylb, LOC101732914, LOC100485794, adk, pikfyve,
pip5k1c, atm, pik3c3, gk, dgkh, sphk2, pik3cb, LOC116407971, pip5k1b, cerkl2, dgka, rbks, pik3c2b, LOC100485686, LOC116407826, rskr, LOC108645367, LOC108648321, uckl1, dgkk, pomk, pik3c2a, idnk, pi4kb, agk,
LOC105947923, LOC101731388, tpk1, LOC116408269, pip4k2a, LOC100487273, gk5, LOC108645342, dgkz

GO term: kinase activity
Catalysis of the transfer of a phosphate group, usually from ATP, to a substrate molecule.
Identifier: GO:0016301
Synonyms: phosphokinase activity
Parent terms: is a transferase activity, transferring phosphorus-containing groups
Child terms with annotated genes: lipid kinase activity (34); NAD+ kinase activity (2); adenylylsulfate kinase activity (2); choline kinase activity (2); creatine kinase activity (3); dephospho-CoA kinase activity (2); dolichol kinase activity (1); ethanolamine kinase activity (3); glycerol kinase activity (2); glycerone kinase activity (1); mevalonate kinase activity (1); pantothenate kinase activity (4); phosphoglycerate kinase activity (1); phosphomevalonate kinase activity (1); protein kinase activity (902); selenide, water dikinase activity (2); pyridoxal kinase activity (1); riboflavin kinase activity (1); glycerate kinase activity (1); carbohydrate kinase activity (22); amino acid kinase activity (2); nucleobase-containing compound kinase activity (40); ADP-specific glucokinase activity (3); L-seryl-tRNA(Sec) kinase activity (1); gluconokinase activity (1); acylglycerol kinase activity (1); alkylglycerol kinase activity (3); glucose-1,6-bisphosphate synthase activity (1); glucuronokinase activity (1); fucokinase activity (1); ribosylnicotinamide kinase activity (2); sedoheptulokinase activity (1); triokinase activity (1); nicotinate riboside kinase activity (2); inositol phosphate kinase activity (12)
